# negative regulation of astrocyte activation

Organism: Gallus gallus
Source: Gene Ontology annotations
Aspect: biological process
Evidence codes: IEA electronic annotation

Any process that decreases the frequency, rate or extent of astrocyte activation.

Genes annotated directly (1):
- NR1D1 (nuclear receptor subfamily 1 group D member 1): involved in, IEA

Identifier: GO:0061889
Parent terms: is a negative regulation of astrocyte differentiation; is a negative regulation of cell activation; is a regulation of astrocyte activation; is a negative regulation of neuroinflammatory response
Regulates: negatively regulates astrocyte activation
